GO term: interleukin-33 binding
Species: Mus musculus
Database: Gene Ontology annotations
Description: Binding to interleukin-33.
Identifier: GO:0002113
Synonyms: IL-33 binding
Parent terms: is a cytokine binding
Aspect: molecular function
Evidence codes: IBA biological aspect of ancestor; IPI physical interaction

Genes annotated directly (1):
- Il1rl1 (interleukin 1 receptor-like 1): enables, IPI with Il33 PMID:29045903; IPI with UniProtKB:Q66H70 PMID:17492053; IPI with Il33 (has input Il33) PMID:17623648; IBA
